glycine transmembrane transporter activity
Canis lupus familiaris, Gene Ontology annotations

Enables the transfer of glycine from one side of a membrane to the other. Glycine is aminoethanoic acid.

Identifier: GO:0015187
Parent terms: is a neutral L-amino acid transmembrane transporter activity; is a carboxylic acid transmembrane transporter activity
Child terms with annotated genes: glycine:sodium symporter activity (1); glycine:proton antiporter activity (1)
Aspect: molecular function
Evidence codes: IBA biological aspect of ancestor; IEA electronic annotation

Genes annotated directly (6):
- SLC36A2 (solute carrier family 36 member 2): enables, IBA; IEA
- SLC32A1 (solute carrier family 32 member 1): enables, IBA; IEA
- SLC25A38 (solute carrier family 25 member 38): enables, IEA; IBA
- SLC36A1 (solute carrier family 36 member 1): enables, IEA
- SLC38A5 (solute carrier family 38 member 5): enables, IEA
- SLC7A8 (solute carrier family 7 member 8): enables, IEA

Further genes annotated to more specific terms (1):
SLC6A5
